C-8 sterol isomerase activity
Schizosaccharomyces pombe, Gene Ontology annotations

Catalysis of the reaction: fecosterol = episterol.

Identifier: GO:0000247
Synonyms: delta-8-delta-7 sterol isomerase activity
Parent terms: is a intramolecular oxidoreductase activity, transposing C=C bonds
Aspect: molecular function
Evidence codes: IBA biological aspect of ancestor; IEA electronic annotation

Genes annotated directly (1):
- erg2 (C-8 sterol isomerase Erg2): enables, IBA; IEA
